Organism: Homo sapiens
Source: ChEA3 tissue library, skin
Content: genes co-expressed with the factor in samples of this tissue

Co-expressed genes (300):
CDX2, LBX1, SPDYC, POU4F1, RHOXF1P3, BARHL2, MNX1, HOXD13, E2F6P4, SHISA8, HEY1, PRDM13, NKX2-5, AMOT, CRYGD, HOXB9, RP6-24A23.6, RADX, GBX1, RP11-345F18.1, SPINK2, ZNF768, IRS4, RPS2, GATA4,
PDX1, ALKAL1, ZNF703, CSNK1E, RPRM, RHOXF1P1, UTS2R, ZCCHC12, RPS4X, DHFR, P2RX2, PARP1, CDC25A, SLAIN1, FOXRED2, ESX1, CALCB, C19orf81, CSPG5, FOXC1, NKX3-2, BCOR, ZNF503, HOXA5, IGLVIVOR22-1,
CKB, EXO1, HES4, NUP62CL, CYP4F32P, SMIM45, CDC7, RPL39, KCNJ4, GPC5, TAS2R2, CDT1, HAND1, CRHR1, RNF138, RAC3, PDIA2, TLX3, ABCC8, NKX2-3, USP1, LRFN1, EPHA7, NUP133, GSTM3P1,
ATP6V0E2, RBBP7, PDXP, RBBP4, HMGN1, BEX2, SCML1, RBM11, GLA, EEF1A2, RASGEF1C, C2orf72, EMX1, ISYNA1, NTMT2, CBY2, UBE2SP2, HPCAL4, C1QL4, ASB12, MAZ, GDI1, ARF1, SOWAHA, PNMA8A,
RNF40, CLEC4F, C1orf35, RRM2P3, HBQ1, TOMM20, HDAC1, PPP1R8, RIPPLY2, NKX2-2, URAD, RPA2, GLO1, CIMAP1D, EEF1G, PVALB, ANKRD34B, SNAP91, NT5C1A, RPRD1A, GPR27, FUZ, MIEF1, CALY, ECEL1,
PYCR2, NUP210, MYBL2, NKX2-4, AP000936.1, FLT4, SULT4A1, DUSP9, ART5, MDK, CCDC117, FBXL21P, COQ8A, DTL, RPL4, PRR14, ABCA3, MAPK8IP2, DIPK1B, EMD, RFC5, MZT1, B4GAT1, DMRT3, HOXD10,
MMD2, LIN9, EEF2, YARS1, PLS3, FAM50A, H1-0, DHX30, GPRASP2, BP-2171C21.4, MGAT3, FANCI, TMEM132E, PRPS1, ADRA2C, SMC1A, PMAIP1, PHF6, MRPL37, NCAPG2, GSC, CTB-52I2.4, ATPAF1, PYGL, DONSON,
ATF4, NUP205, RFC2, SMTNL2, RP11-415I12.2, BEX4, KHK, HPRT1, KHDRBS1, DEAF1, H2BW1, ENHO, RPSA, DOCK3, PODXL2, TMEM106C, HAPLN2, TSC22D3, AIFM1, ADAM11, MANEAL, TNMD, TMUB1, ADCK2, HELT,
PHGDH, SEPHS2, CA8, GPR50, SERBP1, NKRF, AGBL5, NT5C3B, SIX2, CCT4, MCM2, DIS3, PNCK, GPC3, MCM7, CDK16, ELP1, ADAMTS13, MAFA, RPL36A, TAF5L, PPP4C, KLHL14, PNMT, RP11-676B18.2,
ASF1B, NKX6-1, MCM6, SFXN1, LBR, NRGN, RPL29, NCAPD3, CAND2, MPP2, TMEM59L, AK2, ZNF853, COL2A1, ST13, HIRIP3, GALNT13, PRR35, KIAA1191, PRAMEF8, HIC2, LIG1, MPI, PCNA, PRSS30P,
PRMT6, FEN1, BCORL1, RHEB, HTATSF1, IFT27, H3P16, RP13-346H10.2, GRK6, EPHA6, REEP2, SHD, FAM199X, PCSK1N, GFI1, HOXB8, WDR6, SRSF9, SCML2, VARS2, PAN2, OCRL, SDE2, PRRT4, RP11-761N21.2,
RFC3, BRSK2, TIMCC, AAMP, CLPSL2, ENO2, TIMELESS, OLIG2, AC254560.1, NRTN, CDKN2A, PAGR1, MYO3A, NEFM, SERTM1, KCNK13, CDC45, MCM3, HOXB6, BEX5, RP5-862P8.2, RRP1B, UBA2, CBS, HDAC2

Transcription factor: HMX1 (H6 family homeobox 1)
